ZNF319 (zinc finger protein 319)
Homo sapiens, ChEA3 tissue library, heart

Content: genes co-expressed with the factor in samples of this tissue

Co-expressed genes (300):
RBCK1, TMEM115, NKIRAS2, TPD52L2, TESK1, TADA3, TBC1D13, NCDN, GPR137, NFKBIL1, GNA11, DNAL4, ABHD8, MBD1, USP20, GIT1, CPLANE2, CDIPT, PEF1, ZER1, STX5, TPRA1, IGHMBP2, LRRC14, MRPL49,
NCKAP5L, ARL8A, GIPC1, SLC38A10, AKT1S1, AGAP3, ZNF213, TBC1D10B, GLI4, SLC66A1, SLC27A4, CHMP1A, FAM234A, UBAC2, CLPTM1, INTS15, TMEM222, RFNG, GDI1, GRINA, SCAF1, SDF4, REXO1, GNB2, CANT1,
CD320, ZFPL1, EVI5L, B4GALT2, NATD1, TMEM250, GSK3A, ATP6AP1, AGPAT1, TOLLIP, ABCD1, RXRB, MAP2K2, MED29, CLSTN1, ZBTB22, RELA, MRPL43, TAX1BP3, CIDECP1, CHMP7, CTBP1, RAB40C, IRF2BP1, RIC8A,
ABHD12, CHPF, SZRD1, PIP5K1C, TMEM80, DXO, BAP1, TSPAN17, ZFTRAF1, IQCE, GAA, RRAGA, ZDHHC5, DRG2, CLPP, UBL7, WRAP73, SLC61A1, RABGGTA, IP6K1, RHBDD2, DDX49, SMG5, PTDSS2, CEP170B,
PI4K2A, GORASP1, ARF1, PSMD3, B4GALT3, TMEM63B, AKR7A2, ANKRD54, PHETA1, GRB2, SCAMP2, CCM2, VPS26B, ARRDC1, BCAP31, SRPRA, C11orf68, GPX1, UBAP1, COPS7A, SSH3, WDR83OS, GPR108, DRAP1, FKBP8,
HRAS, ACTR1A, UBE2Z, TATDN2, DHX16, SBF1, PRR14, SNAPC2, PPP6R1, AAR2, NAIF1, SLC39A3, MEPCE, LRFN3, YKT6, TMEM184B, AP2A1, CDC37, AP2A2, ANAPC2, IQSEC2, MED26, LAMTOR1, OXLD1, TMEM150A,
PPP1R37, PPP2R5D, ABCA2, MANBAL, PREB, ZC3H3, NAXD, CYB561D1, DGCR6L, ACP2, SMPD2, DCTN3, ZBTB48, CARD19, SUPT5H, RPS6KA4, AP2M1, LMF2, PIGQ, MED25, ARHGDIA, EXOC7, CCDC71, ZNF777, CD99,
PIGS, POLL, FAM3A, GALNS, TSSC4, ZNF408, PEX16, CD99L2, RING1, SPATA2, INPPL1, SELENOO, COASY, CYREN, MLLT1, SEC24C, FGFRL1, B3GAT3, POLG, NAA10, PDE6D, SPHK2, SIGMAR1, LZTR1, RBM42,
ZNF580, PACS2, TRAPPC14, INTS1, GFUS, PEX5, SGSH, LIME1, RHOG, MTCH1, MED15, ERI3, MEGF8, INTS5, MGAT4B, PCNX3, IKBKG, STX10, SSU72, PEPD, HPS1, PLEKHH3, LRP3, R3HDM4, TIGD5,
SLC35A4, HSD17B1P1, SIRT7, MBD3, SYDE1, NRSN2, SIRT6, CLCN7, MCAT, UCK1, ZNF512B, UROS, GPAA1, RHOC, VPS39, PPARD, TICAM1, TXNDC11, GSS, BRMS1, CDK9, PYGO2, APH1A, PTTG1IP, ZDHHC8,
SDHAF1, TBC1D9B, DDA1, AUP1, MAPK3, POMGNT2, FAM89B, C19orf53, FAM50A, ADCK5, CDC34, ATP6V0B, TMEM185B, MAP2K7, YIF1B, CIC, RPUSD1, PGAP6, LMAN2, LRP5, GPS1, KMT5A, MGRN1, FAAP100, METTL26,
MYL5, TNPO2, AC004967.7, DECR2, EFEMP2, GAK, CHLSN, EGLN2, RNF187, MPG, COMMD5, ARPC1A, SCAMP4, TST, NADK, CD151, CCDC106, ATP13A1, TAF6, ZNF598, CUEDC2, OGFOD3, ABL1, CSNK1D, GUK1
